GO term: thiamine-containing compound metabolic process
Species: Rattus norvegicus
Database: Gene Ontology annotations
Description: The chemical reactions and pathways involving thiamine (vitamin B1), and compounds derived from it.
Identifier: GO:0042723
Synonyms: thiamin and derivative metabolic process; thiamin and derivative metabolism; thiamin-containing compound metabolic process; thiamine and derivative metabolic process; thiamine and derivative metabolism; thiamine-containing compound metabolism
Parent terms: is a sulfur compound metabolic process; is a pyrimidine-containing compound metabolic process
Child terms with annotated genes: thiamine metabolic process (3); thiamine diphosphate metabolic process (6); thiamine-containing compound biosynthetic process (6)
Aspect: biological process
Evidence codes: IEA electronic annotation

Genes annotated directly: involved in, IEA (4):
- Slc25a19 (solute carrier family 25 member 19)
- Slc25a19l1 (solute carrier family 25 member 19 like 1)
- Slc19a2 (solute carrier family 19 member 2)
- Thtpa (thiamine triphosphatase)

Further genes annotated to more specific terms (3):
- Acp3 (acid phosphatase 3)
- Slc19a3 (solute carrier family 19 member 3)
- Tpk1 (thiamin pyrophosphokinase 1)
